Phenotype: mid intestine
Organism: Danio rerio
Source: ZFIN single-gene phenotypes, by affected structure or process
Aspect: zebrafish anatomy
The terminal region of the mid intestine is comprised of specialized enterocytes that appear to play a role in mucosal immunity.  The mid intestine also appears to be involved in iron absorption.
Identifier: ZFA:0001323
Parent terms: is a anatomical entity; is a multi-tissue structure; part of intestine
Child terms with annotated genes: mid intestine epithelium (4)

Genes whose perturbation gives this phenotype (22):
- cdx1b (caudal type homeobox 1 b): (goblet cell immature) WT + MO1-cdx1b ZDB-PUB-090309-11; (microvillus decreased length) WT + MO1-cdx1b ZDB-PUB-090309-11; (cell population proliferation increased process quality) WT + MO1-cdx1b ZDB-PUB-090309-11; 2 more
- ercc2 (ERCC excision repair 2, TFIIH core complex helicase subunit): (decreased amount) ercc2<whu312/whu312> ZDB-PUB-220907-37
- rab11fip5b (RAB11 family interacting protein 5b (class I)): (microvillus decreased length) rab11fip5b<co43/co43> ZDB-PUB-201002-158; (microvillus decreased length) rab11fip5b<co40/co40> ZDB-PUB-201002-158
- slc39a11 (solute carrier family 39, member 11): (intestinal villus increased ratio female organism mid intestine) slc39a11<zju41/zju41> ZDB-PUB-240808-10; (intestinal villus decreased ratio male organism mid intestine) slc39a11<zju41/zju41> ZDB-PUB-240808-10
- tp53 (tumor protein p53): (increased amount) tp53<zdf1/zdf1>; nc1Tg/nc1Tg ZDB-PUB-220108-1; (goblet cell increased amount) tp53<zdf1/zdf1>; nc1Tg/nc1Tg ZDB-PUB-220108-1; (NF-kappaB binding increased occurrence) tp53<zdf1/zdf1>; nc1Tg/nc1Tg ZDB-PUB-220108-1
- med24 (mediator complex subunit 24): (neuron decreased amount) med24<w24/w24> ZDB-PUB-151222-17; (serotonergic neuron decreased distribution) med24<w24/w24> ZDB-PUB-151222-17; (has fewer parts of type enteric neuron) med24<w24/w24> ZDB-PUB-151222-17; 3 more
- chd8 (chromodomain helicase DNA binding protein 8): (mucus layer decreased amount) chd8<sa19827/sa19827> (AB) ZDB-PUB-221115-77; (goblet cell decreased amount) chd8<sa19827/sa19827> (AB) ZDB-PUB-221115-77; (mucus layer decreased amount) chd8<sa19827/+> (AB) ZDB-PUB-221115-77
- ptbp1a (polypyrimidine tract binding protein 1a): (intestinal villus increased circumference) ptbp1a<p50ada/p50ada> (TU) ZDB-PUB-090217-11; (muscle degenerate) ptbp1a<p50ada/p50ada> (TU) ZDB-PUB-090217-11; (muscle degenerate) ptbp1a<p50ada/p50ada> (AB) ZDB-PUB-090217-11; 1 more
- il10 (interleukin 10): (has extra parts of type mid intestine goblet cell) il10<uu1751/uu1751> ZDB-PUB-220717-5; (regulation of intestinal epithelial cell development decreased process quality) il10<uu1751/uu1751> ZDB-PUB-220717-5
- mapk7 (mitogen-activated protein kinase 7): (increased distribution) mapk7<syu501/syu501> (AB) ZDB-PUB-230601-34
- clmpa (CXADR like cell adhesion molecule a): (decreased length) AB + MO3-clmpa ZDB-PUB-250109-172
- ahctf1 (AT-hook containing transcription factor 1): (goblet cell decreased amount) ahctf1<ti262c/ti262c>; vu16Tg ZDB-PUB-090406-2
- meis3 (myeloid ecotropic viral integration site 3): (right side absent) AB + MO1-meis3 ZDB-PUB-150912-13; (left side absent) AB + MO1-meis3 ZDB-PUB-150912-13; (enteric neuron decreased amount) AB + MO1-meis3 ZDB-PUB-150912-13
- klf4 (KLF transcription factor 4): (goblet cell decreased amount) AB + MO1-klf4 + MO2-klf4 ZDB-PUB-110629-13
- nod2 (nucleotide-binding oligomerization domain containing 2): (increased amount) nod2<mss13/mss13> ZDB-PUB-210401-13
- myh11a (myosin, heavy chain 11a, smooth muscle): (epithelial cell migration increased occurrence) myh11a<m498/+>; myh11a<p318/+> ZDB-PUB-160220-3; (epithelial cell migration increased occurrence) myh11a<m498/m498> ZDB-PUB-160220-3; (epithelial cell migration increased occurrence) myh11a<m498/+>; myh11a<p319/+> ZDB-PUB-160220-3
- celsr1a (cadherin EGF LAG seven-pass G-type receptor 1a): (decreased circumference) celsr1a<t31786/t31786> (TU) ZDB-PUB-200128-13
- pik3c3 (phosphatidylinositol 3-kinase, catalytic subunit type 3): (lacks parts or has fewer parts of type intestinal villus) pik3c3<zf2160/zf2160> ZDB-PUB-180708-1; (lacks parts or has fewer parts of type intestinal villus) pik3c3<zf2161/zf2161> ZDB-PUB-180708-1
- dhx15 (DEAH-box helicase 15): (decreased amount) dhx15<zf3775/zf3775> (AB) ZDB-PUB-230213-23
- desmb (desmin b): (decreased amount) desmb<kg156/kg156> (AB) ZDB-PUB-210407-73; (decreased distribution) desmb<kg156/kg156> (AB) ZDB-PUB-210407-73
- cdipt (CDP-diacylglycerol--inositol 3-phosphatidyltransferase (phosphatidylinositol synthase)): (goblet cell decreased amount) cdipt<hi559Tg/hi559Tg> ZDB-PUB-131119-18
- rab11fip5a (RAB11 family interacting protein 5a (class I)): (microvillus decreased length) rab11fip5a<co38/co38> ZDB-PUB-201002-158

Further genes annotated to more specific terms (1):
rps6ka3a
